Organism: Escherichia coli K-12
Source: Gene Ontology annotations
Aspect: molecular function
Evidence codes: IEA electronic annotation

Genes annotated directly (1):
- crcB: enables, IEA

GO term: fluoride channel activity
Enables the energy-independent facilitated diffusion of a fluoride ion through a transmembrane aqueous pore or channel.
Identifier: GO:0062054
Parent terms: is a monoatomic anion channel activity; is a fluoride transmembrane transporter activity
